Organism: Mus musculus
Source: CellMarker 2.0
Tissue: Pancreas
Condition: normal

Marker genes (1):
- Adgre1 (adhesion G protein-coupled receptor E1): experiment (PMID 34973294)

Cell type: Tissue resident macrophage, Pancreas
Papers: Loss of Rnf43 Accelerates Kras-Mediated Neoplasia and Remodels the Tumor Immune Microenvironment in Pancreatic Adenocarcinoma. Gastroenterology 2022 (PMID 34973294)
